Organism: Homo sapiens
Source: ChEA3 tissue library, osteoblast
Content: genes co-expressed with the factor in samples of this tissue

Co-expressed genes (300):
SGO1P1, RP11-350D23.4, PTP4A1P1, RP11-510P12.1, CTD-2542C24.3, RPL34P22, LL22NC03-80A10.11, RPS6P7, KRT18P25, NXF5, AC007238.1, FSCN3, CAB39P1, HIGD1AP8, AC006070.12, AC079767.3, RP11-578C11.2, F13B, CTD-2206G10.2, OR7E99P, AC012671.2, AP000889.2, HIGD1AP5, RP11-20D14.4, RP11-220H4.6,
RP11-344N17.2, RP11-3L10.2, RP11-65B23.3, RP11-758M4.3, RPLP2P1, CBX1P2, DAQB-143M3.10, RP11-336N8.3, CYP4F23P, RP11-134E15.1, BTNL2, RP11-645C24.6, TCP11X3P, RP1-258N20.3, RP11-74K11.1, EIF3LP3, KCNJ18, PRG2, RP11-51L5.4, RPL39P25, RPS15AP27, AC006427.2, ELK2BP, RP11-22C11.1, RP4-590F24.1,
SOX1, RP11-113D6.3, TOMM20P2, RPL23AP85, GPR15LG, MTND4LP3, GAPDHP57, AC007559.1, AC010655.1, CT476828.11, CT476828.22, ENPP7P7, MEMO1P5, RP5-996D20.3, BNIP3P7, CCL15-CCL14, RP11-501H19.2, AC098826.5, SSU72L1, TIMM8BP2, RPLP0P7, RP11-350O14.18, PRUNE1P1, PTCHD3P3, RPL23AP72,
CRIPTOP4, CH507-145C22.2, MTND2P4, C18orf63, OR7E155P, SPMIP10, CTC-457E21.5, CTC-425K20.1, RP11-223J6.1, TMED6, PCNAP3, TRAJ48, AC004840.8, S100A11P2, CTB-167G5.3, RPL23AP83, CWH43, CH17-53B9.2, RP11-364P2.2, CTSLP6, RP5-1118D24.2, RP11-161H23.10, RP11-209D20.2, POU4F2, OR5P2,
HMGB3P13, CXCR5, RP3-393E18.3, RP11-267J23.1, RP11-133N21.12, MTCO1P23, RP11-203L2.3, OR5B17, RP11-215C7.3, CFHR4, RP11-692C23.1, RPS3AP52, LEFTY2, MRPL49P1, ACTL9, RP11-460I13.6, TRAV33, DNM1P28, GPR32P1, AC098592.6, TRMT112P7, RPL30P15, RP11-697H10.1, PRSS22, GS1-531I17.2,
CH17-39B16.5, INHBC, AC010894.4, RP4-640E24.1, RP11-398A8.2, PGM2, VN1R12P, GNG8, RP11-104C4.6, RP11-760D2.12, OR5F1, MIX23P1, RP11-691F15.1, RP11-554D14.1, RP11-397G17.1, DUOXA1, AF241726.2, ARL2BPP8, KCTD10P1, MTND6P2, RP1-161N10.1, RP11-393I23.3, RP11-820I16.2, RP3-419C19.3, RP4-620F22.3,
RPS29P6, VN1R69P, MTND5P3, RP11-641C17.2, EIF4BP8, POM121L10P, GAPDHP55, TPSP2, NDE1, KLRC4, RP11-128A6.3, RPS10P5, NACAP6, NME1P1, SDHCP4, RP11-190A12.7, RP11-486B10.4, DUXAP4, LYPD8, RP11-640I15.2, HNRNPA1P64, XCL1, RPL23AP38, RP11-93I21.2, AK3P4,
CD79A, NR0B2, RP11-312A15.3, OXCT2, SERPINI2, AC087499.7, GPR84, TUBA3D, RP11-136G2.1, ZNF584, RP11-101P17.15, TXNP1, CSAG3, AC090774.2, PRAMEF18, FEZF1, RP4-756H11.4, CYGB, RPL5P35, RP11-417N10.5, CPB2, RP11-613C6.4, AC011043.2, AC011841.1, TRGVA,
GVINP2, HNRNPA1P74, FAM177A1P1, GRXCR2, TRBV20OR9-2, CTD-2372A4.1, RDH8, RPS7P6, RP4-597N16.1, HSPD1P8, NUCLEOLINP2, RP11-19J5.1, RP11-235E17.5, RP4-680D5.4, CIBAR1P1, AC007677.2, CH507-9B2.2, NEK2P4, RP11-330L19.2, RP11-566K19.8, DNM1P17, RP11-487E1.2, GARIN4, HMGB3P17, TRMT112P6,
RP11-80H18.3, WDR49, RP11-395G17.1, THOC3, PSMA6P3, SLC2A2, RP11-725G5.3, SLITRK1, SMIM45, AL365181.1, SUCLA2P3, ITPRIP, MAGEA11, SNRPFP4, C22orf42, RP11-141C7.3, DEFA11P, RP11-368M16.6, RP11-640B6.1, AP000721.4, RP1-206D15.5, CHRM4, RPL12P44, RHEBP3, RP11-108F13.2,
UTP14A, SNRPGP8, KIR2DS4, IRGC, SLC25A5P6, FBXO36P1, CYP4A26P, CTD-2006C1.10, RPL18P11, PGAM1P6, SEC11B, CSN1S1, GNAT1, LRCOL1, IGKV1OR1-1, RP11-109P14.8, SLC39A5, RP11-320L11.2, RPL32P31, BAIAP2, HNRNPA1P17, ST6GALNAC1, NSG2, SIGLEC16, TRGV3,
RP11-348H3.4, DHX15, PIK3R6, PKLR, DRGX, ASB15, AC108938.3, NEURL1, PCDH19, ETF1, XKR3, PDCL2, SAGE4P, PAICSP2, RP11-864G5.1, SNX25P1, SLC25A6P1, EIF2S1, SPRR2F, RP11-296I10.5, CYCSP29, MKRN6P, ERCC1, BOD1L2, EEF1A1P20

Transcription factor: ZSCAN5B (zinc finger and SCAN domain containing 5B)
